Gene list: HCC1806
Species: Homo sapiens
Database: Enrichr library DepMap CRISPR GeneDependency CellLines 2023
Set type: genes whose CRISPR knockout reduces the fitness of a cancer cell line
Resource: https://depmap.org/

Genes (359):
H3-3B, MED7, LENG1, INTS13, KRTAP21-1, H2AC25, CAB39, PTBP1, RPL13A, PDCD5, HNRNPA1, CAPRIN1, ORC3, FZR1, RNF31, AGAP9, BTAF1, IMMT, DCAF15, IDH3A, SMARCA4, DLD, ADSS2, SDHB, SNRPA,
WDR73, RFC1, ADAT3, NUP58, MRPL12, DDA1, GCSH, RNASEK, AASDHPPT, IPPK, GMNN, YEATS2, GGNBP2, MUS81, KIF14, AIFM1, TEFM, LARP4, CYB5B, CCDC144A, KRTAP5-3, RBM33, NSRP1, EEF1A1, RPL21,
UQCRQ, DHX35, INPP5K, ELOF1, SMG1, MED10, COG7, CYC1, YPEL1, CEP152, ZZZ3, BET1, CXADR, BRCA1, ISCA1, DPH1, SDHAF2, RNH1, STAMBP, RPL7L1, TMEM167A, TACC3, DNAJA1, DDX1, KEAP1,
EFR3A, MTHFD1, PRRC2A, TIPARP, IST1, NSMCE4A, COA5, FOXD4L5, SLC4A7, INTS10, USP1, NFKBIA, WARS2, TOR2A, TRIP12, SDHA, FOXO3B, TIGD1, RPS2, TRIM54, PHF12, PLEKHM1, TCERG1, GPATCH1, SSBP1,
KGD4, MED24, EME1, FITM2, USE1, ARF1, PDCL3, CACYBP, PUM1, MEAF6, NOSIP, UQCR11, KRABD5, RRN3, UBE2S, RTRAF, G6PD, H2AC8, LGALS9, CMIP, POTEM, MBTPS2, IKBKG, RPL6, SUMO2,
SUCO, KDM8, VEZT, SLX4, ENO1, TKT, ATP5PO, NXT1, CIT, BARD1, CPAP, LRRC37A2, KLHL11, TSEN34, NCOA5, MRPL28, EIF5B, INTS4, CAND1, DLST, RNF40, COG4, PPARGC1B, NCDN, RPSA,
ASH2L, SUCLG1, BCAP31, FPGS, ZNF143, ZNF236, LENG8, BRAT1, CNOT9, TBL1XR1, NAMPT, GON4L, PRKRIP1, CAMLG, KLF5, RBM15, BIRC6, THRAP3, SCYL1, TXNRD1, CUL2, NFRKB, NDUFB1, IGLON5, TPRKB,
RPL41, NSMCE2, UCHL5, INTS15, LEO1, POLR3D, EMC4, BCS1L, PDCD6IP, GOLT1B, PTAR1, RNASEH2A, PQBP1, YIPF5, ANAPC13, ZNF658, FUBP1, DNLZ, NASP, UQCC2, NDUFA2, TP63, CTDSPL2, FANCM, RPS10,
RMI2, TSC22D2, ATP1B3, UBR5, LCE1B, AK2, ZRANB2, ERN2, GOLGA8N, TADA2A, ATP23, SETD5, LIAS, CWC25, NFATC2IP, JUNB, IMPDH2, WAC, MAP3K7, GGT1, FAAP24, RASA4, WBP4, TAF1D, ZNF273,
SNRPD3, BIRC2, DCP2, SCFD2, ASF1A, CXXC1, ZNF479, MMGT1, OTUD5, UQCRB, POLR2M, CCDC12, ZC3H4, MRE11, ZC3HC1, CSDE1, WRN, THOC6, COX6C, GFM1, NAA38, CAD, PNKP, GET1, VPS36,
DHODH, TPK1, C9orf78, PRCC, BLM, YWHAZ, RNASEH2C, CNOT2, KHSRP, SUZ12, TIMM17A, HUS1, RPL15, NAA35, THAP7, RBIS, PRDM10, H3C11, NAA30, KMT2D, RPL36A, GLMN, RPL35A, NACA2, ACSL3,
TMX2, NDUFA13, RTTN, WDR36, OR4N2, SFTA2, CA5A, ZC3H13, ERCC6L, UMPS, GLRX5, RPL23A, RPIA, KRTAP17-1, ZFC3H1, TXNDC17, LCE1F, LCE3C, YTHDF2, SPAG5, UBA6, NSMCE1, C11orf91, CNOT7, STARD7,
ATIC, ARID4B, RELA, GOLGA8M, COIL, FCGR1A, PFAS, QRSL1, GART, MYBL2, POLR1G, HEXIM1, CHD8, TRAF2, LAGE3, SREBF1, UQCC3, SPATA31A7, CHMP1B, UTP14A, RAB18, ALG10B, HNRNPA1L2, INTS14, GET4,
LIPT1, LCE2C, CD2BP2, WDR48, DPPA3, CNN2, ATXN10, VOPP1, ADRM1, TBC1D20, EIF5AL1, DNAJB12, MYL6, SUCLA2, CCDC51, EMC1, MT2A, MICOS10, PNISR, BRAP, PALB2, RBM18, ITPK1, SCAF4, ATAD5,
RBM10, C19orf25, RFK, SETD2, ZNF638, WDR70, TAPT1, HAPSTR1, USB1
